Organism: Homo sapiens
Source: miEAA, NPInter mature

microRNAs (167):
hsa-miR-411-3p, hsa-miR-629-3p, hsa-miR-3129-5p, hsa-miR-222-3p, hsa-miR-365a-3p, hsa-miR-542-3p, hsa-miR-885-3p, hsa-miR-424-5p, hsa-miR-129-2-3p, hsa-miR-494-3p, hsa-miR-493-5p, hsa-miR-623, hsa-miR-548x-3p, hsa-miR-30c-1-3p, hsa-miR-362-5p, hsa-miR-888-3p, hsa-miR-129-5p, hsa-miR-630, hsa-miR-4308, hsa-miR-20a-3p, hsa-miR-215-5p, hsa-miR-449b-3p, hsa-miR-320b, hsa-miR-382-5p, hsa-miR-374a-3p,
hsa-miR-1208, hsa-miR-600, hsa-miR-892a, hsa-miR-103a-2-5p, hsa-miR-3143, hsa-miR-26a-2-3p, hsa-miR-548n, hsa-miR-516a-3p, hsa-miR-624-3p, hsa-miR-101-3p, hsa-miR-211-3p, hsa-miR-3167, hsa-miR-543, hsa-miR-302c-3p, hsa-miR-7-2-3p, hsa-miR-141-3p, hsa-miR-129-1-3p, hsa-miR-204-3p, hsa-miR-103b, hsa-miR-203a-3p, hsa-miR-199b-3p, hsa-miR-153-3p, hsa-miR-4270, hsa-miR-186-3p, hsa-miR-4320,
hsa-miR-6088, hsa-miR-570-3p, hsa-miR-192-3p, hsa-miR-181d-5p, hsa-miR-466, hsa-miR-346, hsa-miR-194-5p, hsa-miR-449a, hsa-miR-1305, hsa-miR-3163, hsa-miR-488-3p, hsa-miR-3150a-3p, hsa-miR-384, hsa-miR-1237-3p, hsa-miR-340-5p, hsa-miR-300, hsa-miR-3182, hsa-miR-3175, hsa-miR-517-5p, hsa-miR-873-5p, hsa-miR-362-3p, hsa-miR-548i, hsa-miR-6807-3p, hsa-miR-877-3p, hsa-miR-936,
hsa-miR-513c-5p, hsa-miR-374b-3p, hsa-miR-3126-3p, hsa-miR-769-3p, hsa-miR-921, hsa-miR-30b-3p, hsa-miR-30d-3p, hsa-miR-497-3p, hsa-miR-802, hsa-miR-2909, hsa-miR-3133, hsa-miR-3162-5p, hsa-miR-19b-1-5p, hsa-miR-505-3p, hsa-miR-181b-5p, hsa-miR-500b-5p, hsa-miR-545-3p, hsa-miR-1258, hsa-miR-144-3p, hsa-miR-204-5p, hsa-miR-33b-3p, hsa-miR-4272, hsa-miR-485-3p, hsa-miR-10b-3p, hsa-miR-4318,
hsa-miR-183-3p, hsa-miR-4458, hsa-miR-217-5p, hsa-miR-126-3p, hsa-miR-3666, hsa-miR-181a-3p, hsa-miR-668-3p, hsa-miR-2115-3p, hsa-miR-296-3p, hsa-miR-539-5p, hsa-miR-3188, hsa-miR-433-3p, hsa-miR-4261, hsa-miR-3184-3p, hsa-miR-379-3p, hsa-miR-30c-2-3p, hsa-miR-211-5p, hsa-miR-645, hsa-miR-708-3p, hsa-miR-514b-3p, hsa-miR-195-3p, hsa-miR-15b-5p, hsa-miR-199a-3p, hsa-miR-3157-5p, hsa-miR-448,
hsa-miR-33a-3p, hsa-miR-431-5p, hsa-miR-503-3p, hsa-miR-4292, hsa-miR-16-1-3p, hsa-miR-214-5p, hsa-miR-4500, hsa-miR-577, hsa-miR-152-3p, hsa-miR-498-5p, hsa-miR-1915-3p, hsa-miR-2053, hsa-miR-335-3p, hsa-miR-202-3p, hsa-miR-188-3p, hsa-miR-224-5p, hsa-miR-221-3p, hsa-miR-329-3p, hsa-miR-876-3p, hsa-miR-181c-3p, hsa-miR-3199, hsa-miR-383-5p, hsa-miR-502-3p, hsa-miR-548m, hsa-miR-1321,
hsa-miR-548d-3p, hsa-miR-4770, hsa-miR-2052, hsa-miR-26b-3p, hsa-miR-590-3p, hsa-miR-425-3p, hsa-miR-670-5p, hsa-miR-381-3p, hsa-miR-3148, hsa-miR-130b-3p, hsa-miR-501-3p, hsa-miR-323a-3p, hsa-miR-143-3p, hsa-miR-135a-3p, hsa-miR-155-3p, hsa-miR-4287, hsa-miR-524-3p

microRNA set: RBM39
